GO term: fibroblast growth factor binding
Species: Canis lupus familiaris
Database: Gene Ontology annotations
Description: Binding to a fibroblast growth factor.
Identifier: GO:0017134
Synonyms: FGF binding
Parent terms: is a growth factor binding
Aspect: molecular function
Evidence codes: IBA biological aspect of ancestor; IEA electronic annotation

Genes annotated directly (1):
- ITGAV (integrin subunit alpha V): contributes to, IEA

Genes annotated directly: enables, IEA (14):
- API5 (apoptosis inhibitor 5)
- FGFR1 (fibroblast growth factor receptor 1)
- FGFR3 (fibroblast growth factor receptor 3)
- FGFBP3 (fibroblast growth factor binding protein 3)
- FIBP (FGF1 intracellular binding protein)
- CXCL13 (C-X-C motif chemokine ligand 13)
- THBS1 (thrombospondin 1)
- FGFR2 (fibroblast growth factor receptor 2)
- FGFR4 (fibroblast growth factor receptor 4)
- KLB (klotho beta)
- FGFBP1 (fibroblast growth factor binding protein 1)
- S100A13 (S100 calcium binding protein A13)
- SCN5A (sodium voltage-gated channel alpha subunit 5)
- CEP57 (centrosomal protein 57)

Genes annotated directly: enables, IBA; IEA (4):
- FGFRL1 (fibroblast growth factor receptor like 1)
- GLG1 (golgi glycoprotein 1)
- GPC1 (glypican 1)
- KL (klotho)
